L-glutamine catabolic process
Sus scrofa, Gene Ontology annotations

The chemical reactions and pathways resulting in the breakdown of L-glutamine.

Identifier: GO:0006543
Synonyms: glutamine breakdown; glutamine catabolism; glutamine degradation
Parent terms: is a L-glutamine metabolic process; is a amino acid catabolic process; is a proteinogenic amino acid catabolic process
Aspect: biological process
Evidence codes: IBA biological aspect of ancestor; IEA electronic annotation

Genes annotated directly (2):
- GLS (glutaminase): involved in, IBA; IEA
- GLS2 (glutaminase 2): involved in, IBA

Genes annotated directly: involved in, IEA (4):
- ALDH18A1 (aldehyde dehydrogenase 18 family member A1)
- PYCR2 (pyrroline-5-carboxylate reductase 2)
- PYCR3 (pyrroline-5-carboxylate reductase 3)
- GOT2 (glutamic-oxaloacetic transaminase 2)
